Gene set: organelle (part 1 of 4)
Species: Homo sapiens
Database: Harmonizome dataset LOCATE Predicted Protein Localization Annotations
Description: Organized structure of distinctive morphology and function. Includes the nucleus, mitochondria, plastids, vacuoles, vesicles, ribosomes and the cytoskeleton, and prokaryotic structures such as anammoxosomes and pirellulosomes. Excludes the plasma membrane. (Gene Ontology, GO_0043226)
Link: http://locate.imb.uq.edu.au/searchpages/HumanGO:0043226.shtml
Set type: cellular component
Association: protein-cellular component associations by sequence similarity to localization sequences
Measurement: association by computational motif search

Genes (10869):
A1BG A1CF A2M A2ML1 A3GALT2 A4GALT AACS AADAC AADACL2 AADACL3 AADACL4 AADAT AAK1 AAMDC AAR2 AARD AARS2 AASDH AASDHPPT AASS AATF ABAT ABCA1 ABCA12 ABCA13
ABCA15P ABCA2 ABCA3 ABCA4 ABCA5 ABCA6 ABCA7 ABCA8 ABCA9 ABCB1 ABCB10 ABCB11 ABCB4 ABCB5 ABCB6 ABCB7 ABCB8 ABCB9 ABCC1 ABCC10 ABCC11 ABCC12 ABCC13 ABCC2 ABCC3
ABCC5 ABCC9 ABCD1 ABCD1P5 ABCD2 ABCD3 ABCD4 ABCE1 ABCF1 ABCF2 ABCF3 ABHD1 ABHD10 ABHD11 ABHD12 ABHD12B ABHD13 ABHD14A ABHD14B ABHD15 ABHD16A ABHD16B ABHD17A ABHD17AP1 ABHD17AP3
ABHD17B ABHD17C ABHD18 ABHD3 ABHD4 ABHD6 ABHD8 ABI1 ABI2 ABI3BP ABL1 ABLIM1 ABLIM2 ABLIM3 ABO ABRA ABRACL ABRAXAS1 ABRAXAS2 ABT1 ABTB1 ABTB2 ABTB3 ACAA1 ACAA2
ACACA ACACB ACAD10 ACAD11 ACAD8 ACAD9 ACADL ACADM ACADS ACADSB ACADVL ACAN ACAP2 ACAP3 ACAT1 ACAT2 ACBD4 ACBD5 ACBD7 ACCS ACD ACE ACHE ACIN1 ACO2
ACOD1 ACOT1 ACOT11 ACOT13 ACOT2 ACOT4 ACOT6 ACOT7 ACOT8 ACOT9 ACOX1 ACOX2 ACOX3 ACOXL ACP2 ACP3 ACP4 ACP5 ACP6 ACP7 ACRBP ACSBG2 ACSF2 ACSF3 ACSL1
ACSL4 ACSL5 ACSL6 ACSM1 ACSM2A ACSM2B ACSM3 ACSM4 ACSM5 ACSM6 ACSS1 ACSS2 ACSS3 ACTA1 ACTA2 ACTB ACTBL2 ACTC1 ACTG2 ACTL10 ACTMAP ACTN4 ACTR10 ACTR3B ACTR3BP3
ACTR3BP5 ACTR3C ACTR5 ACTR6 ACTRT3 ACYP1 ADA2 ADAD1 ADAD2 ADAM11 ADAM12 ADAM15 ADAM17 ADAM32 ADAM33 ADAM9 ADAMTS1 ADAMTS13 ADAMTS16 ADAMTS6 ADAMTS7 ADAMTS9 ADAMTSL4 ADAP1 ADAR
ADARB1 ADARB2 ADARB2-AS1 ADAT1 ADAT3 ADCK1 ADCK2 ADCK5 ADCY1 ADCY10 ADCY2 ADCY5 ADCY8 ADD1 ADD2 ADGB ADGRA1 ADGRA2 ADGRA3 ADGRB1 ADGRE4P ADGRG2 ADGRV1 ADHFE1 ADI1
ADIG ADIRF ADISSP ADM2 ADNP ADNP2 ADO ADORA2A ADPGK ADPRH ADPRS ADRA2C ADRM1 ADSL ADTRP AEBP2 AEN AFAP1L1 AFDN AFDN-DT AFF1 AFF2 AFF3 AFF4 AFG1L
AFG2A AFG2B AFG3L1P AFG3L2 AFM AFMID AFTPH AGA AGAP1 AGAP11 AGAP2 AGAP3 AGAP4 AGAP6 AGAP7P AGAP9 AGBL2 AGBL3 AGBL4 AGBL5 AGER AGFG1 AGFG2 AGGF1 AGL
AGO1 AGO2 AGO3 AGO4 AGPAT1 AGPAT2 AGPAT3 AGPAT4 AGPAT5 AGPS AGR2 AGR3 AGT AGTPBP1 AGTRAP AGXT AGXT2 AHCTF1 AHCY AHDC1 AHI1 AHNAK AHNAK2 AHR AHRR
AHSP AICDA AIDA AIF1 AIF1L AIFM1 AIFM2 AIFM3 AIG1 AIM2 AIMP2 AIPL1 AIRE AIRIM AJAP1 AJM1 AJUBA AK3 AK4 AK4P3 AK5 AK7 AKAIN1 AKAP1 AKAP10
AKAP11 AKAP12 AKAP13 AKAP14 AKAP17A AKAP4 AKAP7 AKAP8 AKAP8L AKAP9 AKIP1 AKIRIN1 AKIRIN2 AKNA AKNAD1 AKR1A1 AKR1B1 AKR1B10 AKR1B10P2 AKR1B15 AKR1C2 AKR1C4 AKR1C6P AKR1D1 AKR7A2
AKT1S1 AKT2 ALAD ALAS1 ALAS2 ALB ALCAM ALDH18A1 ALDH1A2 ALDH1B1 ALDH1L1 ALDH1L2 ALDH2 ALDH3A1 ALDH3A2 ALDH3B1 ALDH4A1 ALDH5A1 ALDH6A1 ALDH7A1 ALDH8A1 ALDOA ALDOB ALDOC ALG1
ALG11 ALG12 ALG14 ALG1L1P ALG1L6P ALG1L8P ALG2 ALG3 ALG5 ALG6 ALG8 ALG9 ALK ALKBH1 ALKBH2 ALKBH3 ALKBH4 ALKBH5 ALKBH6 ALKBH7 ALLC ALMS1 ALMS1P1 ALOX12 ALOX12P2
ALOX15B ALOX5 ALPG ALPI ALPK1 ALPK2 ALPK3 ALPL ALPP ALS2 ALS2CL ALX1 ALX3 ALX4 ALYREF AMACR AMBN AMD1 AMDHD2 AMELY AMER1 AMER2 AMER3 AMFR AMHR2
AMIGO1 AMIGO2 AMMECR1 AMMECR1L AMN AMOT AMOTL1 AMOTL2 AMPD1 AMPD2 AMPD3 AMT AMTN AMY2B AMZ1 AMZ2 ANAPC1 ANAPC10 ANAPC15 ANAPC16 ANAPC2 ANAPC5 ANAPC7 ANGEL2 ANGPT2
ANGPTL4 ANGPTL8 ANK1 ANK2 ANK3 ANKAR ANKDD1A ANKFN1 ANKH ANKHD1 ANKIB1 ANKK1 ANKLE1 ANKLE2 ANKMY1 ANKMY2 ANKRD10 ANKRD11 ANKRD12 ANKRD13B ANKRD13C ANKRD13C-DT ANKRD13D ANKRD16 ANKRD17
ANKRD18A ANKRD18B ANKRD20A18P ANKRD20A3P ANKRD20A8P ANKRD24 ANKRD26 ANKRD26P1 ANKRD27 ANKRD29 ANKRD30B ANKRD31 ANKRD33 ANKRD33B ANKRD34A ANKRD34C ANKRD35 ANKRD36 ANKRD36B ANKRD36BP2 ANKRD36C ANKRD40 ANKRD40CL ANKRD42 ANKRD53
ANKRD54 ANKRD55 ANKRD6 ANKRD60 ANKRD61 ANKRD62 ANKRD65 ANKRD9 ANKS1A ANKS1B ANKS3 ANKS4B ANKS6 ANKZF1 ANLN ANO1 ANO10 ANO2 ANO3 ANO4 ANO5 ANO6 ANO7 ANP32A ANP32B
ANP32BP1 ANP32CP ANP32E ANTXR1 ANTXR2 ANTXRL ANXA1 ANXA10 ANXA11 ANXA13 ANXA2 ANXA2R ANXA3 ANXA4 ANXA5 ANXA6 ANXA7 ANXA8 ANXA8L1 ANXA9 AOC1 AOPEP AP1AR AP1B1 AP1G1
AP1G2 AP1M1 AP1S1 AP1S2 AP1S3 AP2A1 AP2A2 AP2B1 AP2M1 AP2S1 AP3B1 AP3B2 AP3D1 AP3M2 AP3S1 AP3S2 AP4B1 AP4E1 AP4M1 AP4S1 AP5B1 AP5M1 AP5S1 AP5Z1 APBA1
APBA2 APBA3 APBB1 APBB1IP APBB2 APBB3 APC APC2 APCDD1 APCDD1L APCS APH1A APH1B APLF APLN APLP1 APLP2 APMAP APOA1 APOA4 APOA5 APOB APOBEC3C APOBEC3F APOBEC3G
APOBEC3H APOBR APOC3 APOC4 APOL1 APOL4 APOM APOO APP APRG1 APRT APTX AQP10 AQP11 AQP3 AQP4 AQP6 AQP7P2 AQP9 AR ARAF ARAFP2 ARAP1 ARAP2 ARAP3
ARB2A ARC AREG ARF1 ARF1P1 ARF2P ARF3 ARF4 ARF5 ARF6 ARFGAP1 ARFGAP2 ARFGEF3 ARFRP1 ARG2 ARGFX ARGLU1 ARHGAP1 ARHGAP10 ARHGAP11A ARHGAP11B ARHGAP12 ARHGAP15 ARHGAP17 ARHGAP19
ARHGAP21 ARHGAP22 ARHGAP23 ARHGAP24 ARHGAP25 ARHGAP26 ARHGAP27 ARHGAP27P1 ARHGAP28 ARHGAP30 ARHGAP31 ARHGAP32 ARHGAP33 ARHGAP35 ARHGAP36 ARHGAP4 ARHGAP40 ARHGAP42 ARHGAP45 ARHGAP5 ARHGAP6 ARHGAP8 ARHGAP9 ARHGDIG ARHGEF1
ARHGEF10 ARHGEF10L ARHGEF11 ARHGEF12 ARHGEF15 ARHGEF16 ARHGEF17 ARHGEF18 ARHGEF19 ARHGEF2 ARHGEF25 ARHGEF26 ARHGEF28 ARHGEF3 ARHGEF34P ARHGEF37 ARHGEF39 ARHGEF4 ARHGEF40 ARHGEF5 ARID1A ARID1B ARID2 ARID3A ARID3B
ARID3C ARID4A ARID4B ARID5A ARID5B ARIH2 ARIH2OS ARK2C ARL1 ARL10 ARL13A ARL13B ARL14 ARL14EPL ARL15 ARL16 ARL17A ARL17B ARL2BP ARL3 ARL4C ARL5A ARL5B ARL5C ARL6
ARL6IP1 ARL6IP1P2 ARL6IP4 ARL6IP5 ARL6IP6 ARL8B ARL9 ARLN ARMC1 ARMC10 ARMC10P1 ARMC12 ARMC5 ARMC7 ARMCX1 ARMCX2 ARMCX3 ARMCX4 ARMCX5 ARMCX6 ARMH3 ARMH4 ARNT ARNT2 ARPC3
ARPC4 ARPP21 ARRB1 ARRB2 ARRDC1-AS1 ARRDC2 ARRDC5 ARSA ARSB ARSD ARSF ARSG ARSI ARSJ ARSK ARSL ARV1 ARVCF ARX AS3MT ASAH1 ASAH2 ASAH2B ASAP1 ASAP1-IT1
ASAP3 ASB1 ASB16-AS1 ASB17 ASB18 ASB4 ASB9 ASCC2 ASCC3 ASCL1 ASCL2 ASCL3 ASCL4 ASH1L ASH1L-AS1 ASH2L ASIC3 ASIC4 ASL ASMT ASMTL ASMTL-AS1 ASNS ASPG ASPH
ASPHD1 ASPHD2 ASPM ASPN ASPRV1 ASPSCR1 ASRGL1 ASS1 ASTE1 ASTN1 ASTN2 ASXL1 ASXL2 ASXL3 ATAD1 ATAD2 ATAD2B ATAD3A ATAD3B ATAD3C ATAD5 ATAT1 ATF1 ATF2 ATF3
ATF4 ATF4P3 ATF5 ATF6 ATF6B ATF7 ATF7IP ATF7IP2 ATG10 ATG12 ATG13 ATG14 ATG16L1 ATG16L2 ATG2A ATG4A ATG4B ATG4D ATG5 ATG7 ATG9A ATG9B ATIC ATL2 ATL3
ATM ATMIN ATN1 ATOH1 ATOH7 ATOH8 ATOSA ATOSB ATP10A ATP10B ATP10D ATP11A ATP11B ATP11C ATP12A ATP13A1 ATP13A3 ATP13A5 ATP1A1 ATP1A2 ATP1A3 ATP1A4 ATP1B2 ATP1B3 ATP2A2
ATP2A3 ATP2B1 ATP2B1-AS1 ATP2B2 ATP2B3 ATP2B4 ATP2C1 ATP2C2 ATP4B ATP5F1A ATP5F1B ATP5F1C ATP5F1D ATP5F1E ATP5IF1 ATP5MC1 ATP5MC3 ATP5ME ATP5MF ATP5MG ATP5MGL ATP5MJ ATP5PB ATP5PD ATP5PF
ATP5PO ATP6AP1 ATP6AP1L ATP6AP2 ATP6V0A1 ATP6V0C ATP6V0D1 ATP6V0D2 ATP6V1A ATP6V1B1 ATP6V1B2 ATP6V1G2 ATP8A1 ATP8A2 ATP8B1 ATP8B2 ATP8B3 ATP8B4 ATP9A ATP9B ATPAF1 ATPAF2 ATR ATRAID ATRIP
ATRN ATRNL1 ATRX ATXN1 ATXN10 ATXN1L ATXN2 ATXN2L ATXN3 ATXN7 ATXN7L1 ATXN7L2 ATXN7L3 AUH AUNIP AUP1 AURKA AURKC AUTS2 AVEN AVIL AVL9 AVP AVPI1 AXIN2
AXL AZIN1 AZIN2 B2M B3GALNT1 B3GALNT2 B3GALT1 B3GALT2 B3GALT4 B3GALT6 B3GAT1 B3GAT2 B3GAT3 B3GLCT B3GNT1 B3GNT2 B3GNT3 B3GNT4 B3GNT5 B3GNT6 B3GNT7 B3GNT8 B4GALNT1 B4GALNT2 B4GALNT3
B4GALNT4 B4GALT1 B4GALT2 B4GALT3 B4GALT4 B4GALT6 B4GALT7 BAALC BAAT BABAM1 BABAM2 BACE1 BACE2 BACH1 BACH2 BAD BAG1 BAG3 BAG6 BAGE BAHCC1 BAHD1 BAIAP2 BAIAP2L1 BAIAP2L2
BAIAP3 BAK1 BANF1 BANF2 BANK1 BANP BARD1 BARHL1 BARHL2 BARX1 BARX2 BASP1P1 BATF BATF2 BATF3 BAX BAZ1A BAZ1B BAZ2A BAZ2B BBC3 BBS1 BBS2 BBS5 BBS7
BBS9 BBX BCAN BCAP29 BCAP31 BCAR1 BCAR3 BCAS3 BCAS4 BCAT2 BCCIP BCHE BCKDHA BCKDHB BCKDK BCL11A BCL11B BCL2 BCL2L10 BCL2L12 BCL2L2 BCL3 BCL6 BCL6B BCL7A
BCL7B BCL7C BCL9L BCLAF1 BCLAF3 BCO2 BCOR BCORL1 BCORP1 BCR BCRP1 BCRP2 BCS1L BDH1 BDH2 BDNF BDP1 BEAN1 BECN2 BEGAIN BEND2 BEND3 BEND4 BEND5 BEND6
BEND7 BEST1 BEST2 BEST3 BEST4 BET1 BET1L BEX1 BEX2 BEX3 BEX4 BFSP1 BFSP2 BGN BHLHE22 BHLHE23 BHLHE40 BHLHE41 BICC1 BICD2 BICDL1 BICDL2 BICRA BICRAL BID
BIK BIRC6 BIRC7 BIVM BLID BLM BLNK BLOC1S1 BLOC1S2 BLOC1S3 BLOC1S4 BLOC1S5 BLOC1S6 BLTP1 BLTP2 BLVRB BMAL1 BMAL2 BMF BMI1 BMP2K BMP2KL BMPR2 BMS1 BMS1P1
BMS1P9 BNC1 BNC2 BNIP1 BNIP3 BNIP3L BNIPL BOD1 BOD1L1 BOLA1 BOLA2 BOLA3 BOLL BOP1 BORA BORCS5 BORCS6 BORCS7 BPHL BPIFB1 BPNT1 BPTF BPY2B BRAF BRAT1
BRCA1 BRCC3 BRD1 BRD10 BRD2 BRD3 BRD4 BRD7 BRD8 BRD9 BRDT BRF1 BRF2 BRI3BP BRINP1 BRIP1 BRIX1 BRME1 BRMS1 BRMS1L BROX BRPF1 BRPF3 BRSK1 BRSK2
BRWD1 BRWD3 BSCL2 BSDC1 BSG BSN BSND BSPRY BST1 BSX BTAF1 BTBD1 BTBD10 BTBD16 BTBD17 BTBD18 BTBD7 BTBD7P1 BTBD8 BTBD9 BTD BTF3 BTF3L4P2 BTK BTLA
BTN1A1 BTN2A1 BTN2A3P BTN3A1 BTN3A2 BTN3A3 BTNL2 BTNL3 BTNL8 BTNL9 BUD13 BZW1 C10orf143 C10orf53 C10orf62 C10orf67 C10orf71 C10orf88 C10orf90 C11orf21 C11orf24 C11orf42 C11ORF48 C11orf52 C11orf58
C11orf65 C11orf68 C11orf86 C11orf87 C11orf91 C11orf96 C11orf97 C12orf42 C12orf43 C12orf56 C12orf76 C13orf42 C14orf119 C14orf132 C14orf180 C14orf39 C14orf93 C15orf32 C15orf61 C16orf46 C16orf54 C16orf78 C16orf82 C16orf86 C16orf89
C16orf90 C16orf96 C17orf100 C17orf107 C17orf67 C17orf75 C17orf78 C18ORF21 C18orf32 C18orf54 C18orf63 C19orf12 C19orf18 C19orf25 C19orf33 C19orf38 C19orf44 C19orf47 C19orf48P C19orf53 C19orf67 C19orf81 C1DP3 C1GALT1 C1GALT1C1
C1orf105 C1orf115 C1orf116 C1orf122 C1ORF134 C1orf141 C1orf146 C1orf159 C1orf162 C1orf167 C1orf174 C1orf185 C1orf198 C1orf210 C1orf216 C1orf226 C1orf35 C1orf50 C1orf52 C1orf53 C1orf54 C1orf56 C1orf87 C1orf94 C1QBP
C1QTNF12 C1QTNF3 C1QTNF8 C1R C1RL-AS1 C2 C20orf141 C20orf144 C20orf173 C20orf202 C20orf96 C21orf58 C22orf15 C22orf23 C22orf39 C22orf42 C2CD2 C2CD2L C2CD3 C2CD4A C2CD4B C2CD4C C2orf15 C2orf42 C2orf66
C2orf68 C2orf69 C2orf72 C2orf78 C2orf80 C2orf81 C3 C3orf18 C3orf22 C3orf38 C3orf49 C3orf62 C3orf70 C3orf80 C4orf46 C4orf50 C4orf54 C5orf22 C5orf24 C5orf46 C5orf47 C5orf63 C6orf120 C6orf132 C6orf136
C6orf141 C6orf15 C6orf47 C6orf58 C6orf62 C6orf89 C7orf33 C7orf57 C8G C8orf33 C8orf34 C8orf44 C8orf48 C8orf58 C8ORF60 C8orf82 C9ORF118 C9orf152 C9orf153 C9orf163 C9orf40 C9orf43 C9orf50 C9orf72 C9orf78
C9orf85 CA12 CA4 CA5B CA5BP1 CA6 CA7 CA8 CAAP1 CABCOCO1 CABLES1 CABLES2 CABP1 CABP2 CABP4 CABYR CACNA1A CACNA1B CACNA1D CACNA1E CACNA1F CACNA1G CACNA1H CACNA1I CACNA2D1
CACNA2D2 CACNA2D3 CACNA2D4 CACNB1 CACNB2 CACNB3 CACNB4 CACTIN CACUL1 CACYBP CADM1 CADM2 CADPS2 CALB2 CALCOCO1 CALCRL CALD1 CALHM2 CALHM3 CALHM4 CALHM6 CALN1 CALR CALR3 CALU
CALY CAMK2B CAMK2N2 CAMKK1 CAMKK2 CAMKMT CAMLG CAMSAP1 CAMSAP2 CAMSAP3 CAMTA1 CAMTA2 CAND1 CAND2 CANT1 CANX CAP1 CAP2 CAPN10 CAPN11 CAPN13 CAPN15 CAPN2 CAPN3 CAPN8
CAPNS1 CAPRIN1 CAPRIN2 CAPS CAPSL CAPZA1 CAPZA2 CAPZA3 CAPZB CARD10 CARD11 CARD14 CARD19 CARD8 CARD9 CARF CARHSP1 CARMIL1 CARMIL3 CARNMT1 CARNS1 CARS2 CASC15 CASC16 CASC2
CASC3 CASD1 CASKIN1 CASKIN2 CASP12 CASP7 CASP8 CASP8AP2 CASP9 CASQ1 CASQ2 CASR CASS4 CAST CASTOR1 CASTOR3P CASZ1 CAT CATSPER1 CATSPER2 CATSPER2P1 CATSPER3 CATSPERB CATSPERD CATSPERE
CATSPERG CATSPERT CAV1 CAV2 CAVIN2 CAVIN3 CAVIN4 CBARP CBFA2T2 CBFA2T3 CBFB CBLB CBLC CBLL1 CBR1 CBR3 CBR4 CBX2 CBX3 CBX3P2 CBX4 CBX5 CBX7 CBX8 CBY1
CBY2 CBY3 CC2D1A CC2D1B CC2D2A CCAR1 CCAR2 CCBE1 CCDC102A CCDC102B CCDC106 CCDC107 CCDC112 CCDC116 CCDC117 CCDC12 CCDC120 CCDC124 CCDC125 CCDC126 CCDC127 CCDC13 CCDC134 CCDC136 CCDC137
CCDC138 CCDC14 CCDC140 CCDC142 CCDC144A CCDC144BP CCDC146 CCDC149 CCDC15 CCDC150 CCDC154 CCDC158 CCDC159 CCDC160 CCDC162P CCDC167 CCDC169 CCDC17 CCDC170 CCDC171 CCDC174 CCDC177 CCDC18 CCDC180 CCDC183
CCDC186 CCDC190 CCDC191 CCDC197 CCDC198 CCDC24 CCDC25 CCDC27 CCDC28A CCDC28B CCDC3 CCDC32 CCDC33 CCDC34 CCDC38 CCDC39 CCDC40 CCDC47 CCDC51 CCDC54 CCDC57 CCDC59 CCDC6 CCDC60 CCDC62
CCDC66 CCDC69 CCDC7 CCDC70 CCDC71 CCDC74A CCDC74B CCDC77 CCDC78 CCDC8 CCDC80 CCDC81 CCDC82 CCDC85A CCDC85B CCDC85C CCDC86 CCDC87 CCDC88A CCDC88B CCDC88C CCDC89 CCDC9 CCDC90B CCDC92
CCDC93 CCDC97 CCDC9B CCER1 CCER2 CCHCR1 CCL21 CCM2 CCM2L CCNA1 CCNA2 CCNB1 CCNB1IP1 CCNB2 CCNB3 CCNC CCND1 CCND2 CCND3 CCNDBP1 CCNE1 CCNE2 CCNF CCNH CCNI2
CCNJL CCNK CCNL1 CCNL2 CCNO CCNP CCNQ CCNQP1 CCNT1 CCNT2 CCNY CCNYL1 CCNYL2 CCNYL3 CCP110 CCPG1 CCSAP CCSER2 CCT3 CCT4 CCT6A CCT6A2P CCT6B CCT8 CCT8L1P
CCZ1 CCZ1B CD14 CD160 CD177P1 CD180 CD19 CD1D CD2 CD200 CD200R1 CD200R1L CD207 CD209 CD22 CD244 CD248 CD24P4 CD274 CD276 CD28 CD2BP2 CD300A CD300E CD300LB
CD300LF CD34 CD4 CD47 CD48 CD52 CD55 CD58 CD6 CD68 CD72 CD74 CD81 CD83 CD84 CD86 CD8B CD9 CD96 CD99 CD99L2 CD99P1 CDADC1 CDAN1 CDC123
CDC14A CDC14B CDC14C CDC16 CDC20 CDC20B CDC23 CDC25A CDC25B CDC25C CDC26 CDC34 CDC37P2 CDC42BPA CDC42BPG CDC42EP2 CDC42SE1 CDC45 CDC5L CDC6 CDC73 CDCA2 CDCA3 CDCA4 CDCA5
CDCA7 CDH1 CDH10 CDH11 CDH12 CDH13 CDH17 CDH19 CDH22 CDH23 CDH24 CDH26 CDH3 CDH5 CDH6 CDH7 CDH9 CDHR1 CDHR2 CDHR3 CDHR5 CDIP1 CDIPT CDIPTOSP CDK1
CDK10 CDK11A CDK11B CDK12 CDK13 CDK14 CDK15 CDK17 CDK18 CDK19 CDK20 CDK2AP1 CDK2AP2 CDK2AP2P3 CDK4 CDK5R1 CDK5R2 CDK5RAP1 CDK5RAP2 CDK9 CDKAL1 CDKL1 CDKL5 CDKN1A CDKN1B
CDKN1C CDKN2A CDKN2AIP CDKN2B CDKN3 CDO1 CDON CDR1 CDR2 CDRT15 CDRT15L2 CDRT15P2 CDRT4 CDS1 CDS2 CDSN CDT1 CDV3 CDX1 CDX2 CDY1 CDY2B CDYL CDYL2 CEACAM1
CEACAM16 CEACAM20 CEACAM21 CEACAM3 CEACAM5 CEACAM7 CEBPA CEBPB CEBPD CEBPE CEBPG CEBPZ CECR2 CEL CELA3B CELF1 CELF2 CELF3 CELF4 CELF5 CELF6 CEMIP CEMP1 CENATAC CEND1
CENPA CENPB CENPBD1P CENPBD2P CENPC CENPI CENPL CENPM CENPN CENPO CENPP CENPQ CENPT CENPU CENPV CENPVL2 CENPVL3 CENPW CEP104 CEP112 CEP126 CEP128 CEP131 CEP135 CEP15
CEP164 CEP170 CEP170B CEP170P1 CEP19 CEP192 CEP250 CEP295 CEP350 CEP41 CEP43 CEP44 CEP55 CEP57 CEP57L1 CEP57L1P1 CEP68 CEP72 CEP78 CEP83 CEP85L CEP89 CEP97 CEPT1 CERCAM
CERK CERS1 CERS2 CERS3 CERS5 CERS6 CES1 CES1P1 CES2 CES3 CES4A CES5A CETN1 CETN2 CETP CFAP100 CFAP107 CFAP119 CFAP126 CFAP141 CFAP144 CFAP144P1 CFAP161 CFAP184 CFAP20
CFAP20DC CFAP276 CFAP299 CFAP300 CFAP410 CFAP418 CFAP44 CFAP45 CFAP46 CFAP47 CFAP52 CFAP57 CFAP58 CFAP61 CFAP65 CFAP68 CFAP73 CFAP74 CFAP77 CFAP90 CFAP91 CFAP92 CFAP95 CFAP97 CFAP97D1
CFAP99 CFC1B CFDP1 CFHR1 CFTR CGAS CGB1 CGGBP1 CGN CGNL1 CGREF1 CH25H CHAC1 CHAC2 CHADL CHAF1A CHAF1B CHAMP1 CHAT CHCHD1 CHCHD10 CHCHD2 CHCHD2P10 CHCHD2P6 CHCHD2P9
CHCHD3 CHCHD4 CHCHD6 CHCHD7 CHCT1 CHD1 CHD1L CHD2 CHD3 CHD4 CHD5 CHD6 CHD7 CHD8 CHD9 CHDH CHEK2 CHERP CHFR CHI3L1 CHI3L2 CHIA CHIAP2 CHIC1 CHID1
CHIT1 CHL1 CHMP1A CHMP1B CHMP2A CHMP2B CHMP3 CHMP4A CHMP4B CHMP4C CHMP5 CHMP6 CHN1 CHORDC1 CHP2 CHPF CHPF2 CHPT1 CHRAC1 CHRD CHRNA2 CHST10 CHST11 CHST12 CHST13
CHST14 CHST15 CHST2 CHST3 CHST4 CHST5 CHST6 CHST7 CHST8 CHST9 CHSY1 CHSY3 CHTF18 CHTF8 CHTOP CIAO1 CIAO2A CIAO3 CIART CIB1 CIB4 CIBAR1 CIBAR1-DT CIC CICP17
CICP18 CICP26 CIDEA CIDEB CIDEC CIITA CILK1 CILP2 CIMAP1A CIMAP1B CIMAP1C CIMAP1D CIMAP2 CIMAP3 CIMIP2A CIMIP2C CIMIP5 CIMIP7 CIP2A CIPC CIRBP CIRBP-AS1 CIROZ CIRSR CISD1
CISD2 CITED1 CITED2 CITED4 CIZ1 CKAP2 CKAP2L CKAP4 CKAP5 CKLF CKMT1A CKMT2 CKS1B CKS2 CLASP1 CLASP2 CLASRP CLCA1 CLCA2 CLCA3P CLCA4 CLCC1 CLCF1 CLCN1 CLCN6
CLCNKB CLDN12 CLDN17 CLDN23 CLDN24 CLEC11A CLEC12B CLEC14A CLEC16A CLEC4G CLEC4M CLEC7A CLGN CLIC6 CLIP1 CLIP2 CLIP4 CLK1 CLK2 CLK3 CLK3P1 CLK4 CLMB CLN3 CLN5
CLNK CLNS1A CLOCK CLP1 CLPB CLPP CLPSL2 CLPTM1 CLPTM1L CLPX CLRN1 CLRN2 CLRN3 CLSPN CLSTN1 CLSTN2 CLSTN3 CLTA CLU CLUH CLVS1 CLYBL CMA1 CMAHP CMAS
CMBL CMPK1 CMPK2 CMTM1 CMTM2 CMTM4 CMTM5 CMTR1 CMTR2 CMYA5 CNBD1 CNBP CNGA4 CNGB1 CNIH1 CNKSR2 CNKSR3 CNN2 CNN3 CNNM3 CNNM4 CNOT1 CNOT10 CNOT11 CNOT2
CNOT3 CNOT4 CNOT7 CNOT8 CNOT9 CNP CNPY2 CNPY3 CNPY4 CNRIP1 CNST CNTD1 CNTF CNTLN CNTN1 CNTN2 CNTN3 CNTN4 CNTN5 CNTN6 CNTNAP1 CNTNAP2 CNTNAP3 CNTNAP3B CNTNAP4
CNTNAP5 CNTRL CNTROB COA1 COA3 COA4 COA6 COA8 COBL COBLL1 COG1 COG3 COG4 COG5 COG6 COG7 COG8 COIL COL11A1 COL11A2 COL12A1 COL13A1 COL14A1 COL15A1 COL16A1
COL17A1 COL18A1 COL19A1 COL20A1 COL21A1 COL23A1 COL25A1 COL27A1 COL28A1 COL2A1 COL3A1 COL4A1 COL4A2 COL4A3 COL4A4 COL4A5 COL4A6 COL5A1 COL5A1-AS1 COL5A2 COL6A2 COL6A4P1 COL6A6 COL8A1 COL9A1
COL9A2 COL9A3 COLCA1 COLEC11 COLEC12 COLGALT1 COLGALT2 COLQ COMMD1 COMMD10 COMMD2 COMMD3 COMMD3-BMI1 COMMD4 COMMD5 COMMD6 COMMD7 COMMD8 COMMD9 COMT COMTD1 COP1 COP1P1 COPB1 COPE
COPG1 COPG2 COPRS COPS6 COPS8 COPS9 COPZ2 COQ10A COQ10B COQ2 COQ3 COQ4 COQ5 COQ6 COQ7 COQ8A COQ8B COQ9 CORO1A CORO1B CORO2A CORO2B CORO6 CORO7 COX10
COX11 COX14 COX15 COX16 COX17 COX18 COX19 COX20 COX4I1 COX4I1P1 COX5A COX5B COX6A1 COX6A2 COX6B1 COX6B1P3 COX6B2 COX6C COX7A1 COX7A2 COX7A2L COX7A2P2 COX7B COX7B2 COX7C
COX8A COX8C COXFA4 COXFA4L2 COXFA4L3 CP CPA6 CPAMD8 CPAP CPD CPE CPEB2 CPEB2-DT CPEB3 CPEB4 CPED1 CPLANE1 CPLANE2 CPLX2 CPM CPN1 CPN2 CPNE2 CPNE5 CPNE7
CPNE8 CPO CPOX CPS1 CPSF1 CPSF4L CPSF6 CPSF7 CPT1A CPT1B CPT1C CPT2 CPTP CPVL CPXCR1 CPXM1 CPZ CR1 CR1L CRACD CRACR2A CRACR2B CRAMP1 CRAT CRB2
CRB3 CRBN CREB1 CREB3 CREB3L1 CREB3L2 CREB3L3 CREB3L4 CREB5 CREBBP CREBL2 CREBRF CREBZF CREG1 CREG2 CRELD1 CRELD2 CREM CRIP1 CRIP2 CRIP3 CRIPT CRISPLD2 CRK CRLF2
CRLS1 CRMA CRNDE CRNKL1 CROCCP2 CROCCP3 CROT CRP CRTAC1 CRTAP CRTC1 CRTC2 CRTC3 CRX CRY1 CRY2 CRYAA CRYAB CRYBA1 CRYBB1 CRYBB2 CRYBB3 CRYBG1 CRYBG2 CRYBG3
CRYGB CRYGC CRYGD CRYGN CRYGS CRYL1 CRYZ CS CSAD CSAG1 CSAG2 CSDE1 CSF1 CSF2RB CSGALNACT1 CSGALNACT2 CSHL1 CSMD1 CSN1S1 CSN1S2AP CSNK1D CSNK1E CSNK1G1 CSNK1G2 CSNK1G2-AS1
CSNK1G3 CSNK2A1 CSNK2A2 CSNK2A3 CSPG5 CSPP1 CSRNP1 CSRNP2 CSRNP3 CSRP1 CSRP3 CST11 CST7 CST9 CSTF1 CSTF2 CSTF2T CSTL1 CSTPP1 CT45A1 CT45A3 CT45A5 CT47B1 CT55 CT62
CT83 CTAG1B CTAG2 CTAGE15 CTAGE3P CTAGE6 CTBP1 CTBP2 CTBS CTCFL CTDNEP1 CTDP1 CTDSP1 CTDSP2 CTDSPL CTDSPL2 CTF1 CTHRC1 CTIF CTNNAL1 CTNNB1 CTNNBIP1 CTNNBL1 CTNND1 CTNND2
CTSA CTSB CTSC CTSD CTSE CTSF CTSH CTSK CTSL CTSO CTSS CTSV CTSW CTSZ CTTNBP2 CTTNBP2NL CTU2 CUEDC1 CUEDC2 CUL4A CUL9 CUTA CUX1 CUX2 CWC15
CWC22 CWC25 CWC27 CWF19L1 CWF19L2 CWH43 CX3CR1 CXCL16 CXorf38 CXorf58 CXorf65 CXorf66 CXXC1 CXXC4 CXXC5 CYB5A CYB5B CYB5D1 CYB5R1 CYB5R2 CYB5R3 CYB5R4 CYBC1 CYBRD1 CYC1
CYCS CYFIP1 CYLC1 CYLC2 CYLD CYP11A1 CYP11B1 CYP11B2 CYP17A1 CYP19A1 CYP1A1 CYP1A2 CYP20A1 CYP21A2 CYP24A1 CYP26A1 CYP26B1 CYP27A1 CYP27B1 CYP27C1 CYP2A13 CYP2A6 CYP2A7 CYP2AB1P CYP2B6
CYP2B7P CYP2C18 CYP2C19 CYP2C8 CYP2C9 CYP2D6 CYP2E1 CYP2F1 CYP2J2 CYP2R1 CYP2S1 CYP2U1 CYP2W1 CYP3A4 CYP3A43 CYP3A5 CYP3A7 CYP46A1 CYP4A11 CYP4A22 CYP4B1 CYP4F11 CYP4F12 CYP4F2 CYP4F22
CYP4F3 CYP4F8 CYP4V2 CYP4X1 CYP51A1 CYP7A1 CYP7B1 CYP8B1 CYREN CYRIB CYSRT1 CYSTM1 CYTIP CYTOR CYYR1 D2HGDH DAAM1 DAAM2 DAB1 DAB2 DAB2IP DACH1 DACH2 DACT1 DACT2
DACT3 DAG1 DALRD3 DAO DAOA DAP DAP3 DAPK2 DAPL1 DAPP1 DARS2 DAW1 DAZ1 DAZ2 DAZ3 DAZ4 DAZAP1 DAZAP2 DAZL DBF4 DBF4B DBI DBN1 DBNDD1 DBNL
DBP DBR1 DBT DBX1 DCAF10 DCAF11 DCAF12 DCAF12L1 DCAF12L2 DCAF13 DCAF15 DCAF16 DCAF17 DCAF4 DCAF4L1 DCAF4L2 DCAF5 DCAF6 DCAF8 DCANP1 DCBLD1 DCBLD2 DCC DCD DCDC1
DCDC2 DCDC2B DCHS2 DCK DCLK1 DCLK2 DCLK3 DCLRE1A DCLRE1B DCLRE1C DCN DCP1A DCP1B DCP2 DCPH1 DCPS DCST1 DCST2 DCTN1 DCTN3 DCTN4 DCTPP1 DCUN1D1 DCUN1D2 DCUN1D3
DCUN1D4 DCX DCXR DDA1 DDAH1 DDAH2 DDB2 DDC DDHD1 DDI2 DDIAS DDIT4 DDN DDO DDOST DDR1 DDRGK1 DDX10 DDX11 DDX11L2 DDX12P DDX17 DDX18 DDX20 DDX21
